Znf76 (zinc finger protein 523)
Mus musculus, TFLink, small-scale evidence

Targets (2):
- Tcp1 (t-complex protein 1): inferred by curator [TRRUST]; PMID 10893243, 29087512
- Adamtsl2 (ADAMTS-like 2): inferred by curator [TRRUST]; PMID 10893243, 29087512
